TG(18:2(9Z,12Z)/22:6(4Z,7Z,10Z,13Z,16Z,19Z)/20:5(5Z,8Z,11Z,14Z,17Z))
Homo sapiens, Harmonizome dataset HMDB Metabolites of Enzymes

Link: http://www.hmdb.ca/metabolites/HMDB52827
Set type: metabolite
Association: protein-metabolite associations by manual literature curation
Measurement: association by literature curation

Genes (34):
LIPC, CPT2, CEL, LIPG, MGLL, APOA4, MOGAT2, LPL, PNPLA3, PLB1, P4HB, CPT1B, APOC3, PNPLA4, SLC27A1, MOGAT3, MTTP, APOA5, CPT1A, LIPA, DGAT1, LIPE, CES1, PNLIPRP1, PNLIP,
CETP, APOA1, APOE, LIPF, APOB, MOGAT1, CD36, DGAT2, PNLIPRP2
